cellular hyperosmotic response
Macaca mulatta, Gene Ontology annotations

Any process that results in a change in state or activity of a cell (in terms of movement, secretion, enzyme production, gene expression, etc.) as a result of detection of, or exposure to, a hyperosmotic environment, i.e. an environment with a higher concentration of solutes than the organism or cell.

Identifier: GO:0071474
Synonyms: cellular HOG response; cellular hypertonic response; cellular response to hypertonicity
Parent terms: is a hyperosmotic response; is a cellular response to osmotic stress
Child terms with annotated genes: cellular hyperosmotic salinity response (1)
Aspect: biological process
Evidence codes: IBA biological aspect of ancestor; IEA electronic annotation

Genes annotated directly (2):
- OXSR1 (oxidative stress responsive kinase 1): involved in, IBA; IEA
- STK39 (serine/threonine kinase 39): involved in, IEA; IBA

Genes annotated directly: involved in, IEA (5):
EPO RCSD1 WNK1 WNK3 YBX3

Further genes annotated to more specific terms (1):
AKR1B1
